# chr7p12

Organism: Homo sapiens
Source: MSigDB 2026.2.Hs, positional gene sets

Ensembl 116 genes in cytogenetic band chr7p12

Members (68):
- RPL7L1P2 (RPL7L1 pseudogene 2)
- LINC03213 (long independently transcribed non-coding RNA 3213)
- RNU6-1091P (RNA, U6 small nuclear 1091, pseudogene)
- LINC03209 (long independently transcribed non-coding RNA 3209)
- HMGN1P19 (high mobility group nucleosome binding domain 1 pseudogene 19)
- SPMIP7 (sperm microtubule inner protein 7)
- LINC03210 (long independently transcribed non-coding RNA 3210)
- RNU6-326P (RNA, U6 small nuclear 326, pseudogene)
- IKZF1 (IKAROS family zinc finger 1)
- RNU2-29P (RNA, U2 small nuclear 29, pseudogene)
- HUS1 (HUS1 checkpoint clamp component)
- LINC02902 (long independently transcribed non-coding RNA 2902)
- DDX43P2 (DEAD-box helicase 43 pseudogene 2)
- RNU6-241P (RNA, U6 small nuclear 241, pseudogene)
- ENSG00000253028
- GNL2P1 (G protein nucleolar 2 pseudogene 1)
- ROBO2P1 (roundabout guidance receptor 2 pseudogene 1)
- TNS3 (tensin 3)
- GDI2P1 (GDP dissociation inhibitor 2 pseudogene 1)
- RNF138P2 (ring finger protein 138 pseudogene 2)
- ABCA13 (ATP binding cassette subfamily A member 13)
- VWC2 (von Willebrand factor C domain containing 2)
- CICP17 (capicua transcriptional repressor pseudogene 17)
- POM121L12 (POM121 transmembrane nucleoporin like 12)
- MRPL42P4 (mitochondrial ribosomal protein L42 pseudogene 4)
- RN7SKP218 (RN7SK pseudogene 218)
- CDC14C (cell division cycle 14C)
- DDC-AS1 (DDC antisense RNA 1)
- UPP1 (uridine phosphorylase 1)
- RAC1P9 (Rac family small GTPase 1 pseudogene 9)
- ENSG00000286658
- LINC01446 (long independently transcribed non-coding RNA 1446)
- ENSG00000201133
- RNU1-14P (RNA, U1 small nuclear 14, pseudogene)
- LINC03212 (long independently transcribed non-coding RNA 3212)
- ZPBP (zona pellucida binding protein)
- ZNF619P1 (zinc finger protein 619 pseudogene 1)
- FIGNL1 (fidgetin like 1)
- LINC03211 (long independently transcribed non-coding RNA 3211)
- ENSG00000233539
- PKD1L1-AS1 (PKD1L1 antisense RNA 1)
- LINC00525 (long independently transcribed non-coding RNA 525)
- ENSG00000309876
- RRBP1P1 (RRBP1 pseudogene 1)
- GRB10 (growth factor receptor bound protein 10)
- IGFBP1 (insulin like growth factor binding protein 1)
- DDC (dopa decarboxylase)
- GTF2IP13 (general transcription factor IIi pseudogene 13)
- HAUS6P3 (HAUS augmin like complex subunit 6 pseudogene 3)
- TTC4P1 (tetratricopeptide repeat domain 4 pseudogene 1)
- COBL (cordon-bleu WH2 repeat protein)
- SGO1P2 (shugoshin 1 pseudogene 2)
- CICP20 (capicua transcriptional repressor pseudogene 20)
- EPS15P1 (epidermal growth factor receptor pathway substrate 15 pseudogene 1)
- SRSF8CP (serine and arginine rich splicing factor 8C, pseudogene)
- FTLP15 (ferritin light chain pseudogene 15)
- SUN3 (Sad1 and UNC84 domain containing 3)
- ADCY1 (adenylate cyclase 1)
- LINC02838 (long independently transcribed non-coding RNA 2838)
- ENSG00000229192
- HAUS6P1 (HAUS augmin like complex subunit 6 pseudogene 1)
- RN7SL292P (RNA, 7SL, cytoplasmic 292, pseudogene)
- C7orf57 (chromosome 7 open reading frame 57)
- PKD1L1 (polycystin 1 like 1, transient receptor potential channel interacting)
- IGFBP3 (insulin like growth factor binding protein 3)
- SEPTIN7P2 (septin 7 pseudogene 2)
- LINC01447 (long independently transcribed non-coding RNA 1447)
- CCDC201

Exact source: Ensembl 116 human gene annotation on the GRCh38.p14 reference chromosomes only.
